GO term: cytoplasm
Species: Nakaseomyces glabratus CBS 138
Database: Gene Ontology annotations
Description: The contents of a cell excluding the plasma membrane and nucleus, but including other subcellular structures.
Identifier: GO:0005737
Parent terms: is a cellular anatomical structure; part of intracellular anatomical structure
Child terms with annotated genes: protein phosphatase type 1 complex (2); phagophore assembly site (2); mitochondrion (109); vacuole (42); endoplasmic reticulum (53); Golgi apparatus (25); cytosol (93); eukaryotic translation initiation factor 2B complex (2); eukaryotic translation initiation factor 3 complex (5); cytoplasmic microtubule (6); cell cortex (89); alpha,alpha-trehalose-phosphate synthase complex (UDP-forming) (1); methionyl glutamyl tRNA synthetase complex (1); membrane coat (20); cytoplasmic vesicle (23); N-terminal protein acetyltransferase complex (1); cytoplasmic ribonucleoprotein granule (2); microbody (22); tricarboxylic acid cycle heteromeric enzyme complex (2); perinuclear region of cytoplasm (11); signal recognition particle (4); cytosolic translation preinitiation complex (5); cytoplasmic region (49)
Aspect: cellular component
Further genes annotated only to more specific terms: 407
Evidence codes: IDA direct assay; IEA electronic annotation; IGI genetic interaction; ISA sequence alignment

Genes annotated directly (4):
- AP1: located in, IGI with SGD:S000004466 PMID:17046176; IDA PMID:19811500; ISA PMID:17046176
- CTA1 (catalase A): located in, IDA PMID:19811500
- PHO4 (phosphate-sensing transcription factor PHO4): located in, IDA PMID:22938599
- STE11 (mitogen-activated protein kinase kinase kinase STE11): located in, IGI with SGD:S000004354 PMID:16110782; ISA PMID:16110782

Genes annotated directly: located in, IEA (128):
CAGL0M12881g, CAGL0J00693g, CAGL0M01650g, CAGL0H07975g, CAGL0J07216g, CAP2, CAGL0G05610g, CAGL0M11484g, CAGL0E04752g, CAGL0C02453g, CAGL0J09152g, CAGL0C05423g, CAGL0J03124g, CNB1, CAGL0D05808g, CAGL0L08822g, CAGL0L04532g, NTH2, FRS1, CAGL0C01947g, SLT2, YPK2, TRX2, CAGL0M02343g, CDC48,
CAGL0G10065g, CAGL0M11792g, CAGL0L09471g, CAGL0D03564g, ASC1, ACO2, CAGL0M06721g, CAGL0I05104g, CAGL0F02497g, CAGL0I07029g, CAGL0J05742g, CAGL0K06765g, CAGL0K10318g, CAGL0A02189g, CAGL0C03069g, PFK1, CAGL0J08888g, CAGL0J08206g, CAGL0C05093g, CAGL0F01199g, CAGL0K04235g, PFK2, CAGL0I02420g, CAGL0H02233g, TIF34,
CAGL0M04961g, CAGL0J05104g, CAGL0D04312g, CAGL0L07788g, CAGL0M10065g, CAGL0F03861g, PPH21, CAGL0I09504g, CAGL0A02090g, CAGL0G06138g, CAGL0L09152g, HOS2, CAGL0E00913g, CAGL0H10120g, CAGL0F00319g, CAGL0H00891g, CAGL0D03542g, CAGL0L12298g, CAGL0A04675g, CAGL0G01364g, CAGL0M01408g, CAGL0L04598g, CAGL0I05698g, RAS1, HIS1,
STE6, CAGL0H01441g, CNA1, CAGL0J04620g, CAGL0C03113g, PRO1, NTH1, CAGL0F01397g, CAGL0K08404g, CAGL0B02717g, PRT1, CAGL0K11528g, CAGL0A02948g, CAGL0C03784g, CAGL0H08602g, CAGL0F00407g, FRS2, CAGL0G01947g, CAGL0I04422g, CAGL0G09020g, CAGL0F07491g, HSP31, APT1, CAGL0K11088g, CAGL0G07084g,
CAGL0A01760g, CAGL0E06160g, CAGL0J08778g, CAGL0K00275g, CAGL0L12188g, CAGL0F05885g, GRX4, CAGL0J10494g, CAGL0M10912g, CAGL0K07095g, CAGL0G03047g, CAGL0K03003g, HSP12, CAGL0J10230g, CAGL0M09559g, CAGL0D03168g, CAGL0D05258g, CAGL0I06985g, CAGL0L12694g, CAGL0H05907g, CAGL0M04565g, CAGL0C03135g, CAGL0M13409g, CAGL0H03245g, CAGL0L10230g,
CAGL0G08822g, CAGL0D06160g, MDE1
